# mitochondrial encephalomyopathy

Organism: Homo sapiens
Source: Harmonizome dataset DISEASES Text-mining Gene-Disease Association Evidence Scores
Set type: disease
Association: gene-disease associations from automated text-mining of biomedical literature
Measurement: association by text-mining

Genes (122):
- TK2 (thymidine kinase 2)
- MTERF1 (mitochondrial transcription termination factor 1)
- FASTKD2 (FASTK mitochondrial RNA regulator 2)
- NPTX2 (neuronal pentraxin 2)
- FASTKD3 (FASTK mitochondrial RNA regulator 3)
- LARS2 (leucyl-tRNA synthetase 2, mitochondrial)
- ELOVL7 (ELOVL fatty acid elongase 7)
- FASTKD1 (FASTK mitochondrial RNA regulator 1)
- FBXL4 (F-box and leucine rich repeat protein 4)
- MRPS16 (mitochondrial ribosomal protein S16)
- NDUFA1 (NADH:ubiquinone oxidoreductase subunit A1)
- TRMU (tRNA mitochondrial 2-thiouridylase)
- RARS2 (arginyl-tRNA synthetase 2, mitochondrial)
- NDUFA8 (NADH:ubiquinone oxidoreductase subunit A8)
- NDUFAF4 (NADH:ubiquinone oxidoreductase complex assembly factor 4)
- KLHL17 (kelch like family member 17)
- SUCLA2 (succinate-CoA ligase ADP-forming subunit beta)
- POLG (DNA polymerase gamma, catalytic subunit)
- DARS2 (aspartyl-tRNA synthetase 2, mitochondrial)
- ACAD9 (acyl-CoA dehydrogenase family member 9)
- TFAM (transcription factor A, mitochondrial)
- NDUFAF2 (NADH:ubiquinone oxidoreductase complex assembly factor 2)
- COQ7 (coenzyme Q7, hydroxylase)
- FARS2 (phenylalanyl-tRNA synthetase 2, mitochondrial)
- GFM1 (G elongation factor mitochondrial 1)
- PC (pyruvate carboxylase)
- TSFM (Ts translation elongation factor, mitochondrial)
- VDAC1 (voltage dependent anion channel 1)
- NDUFS1 (NADH:ubiquinone oxidoreductase core subunit S1)
- SDF4 (stromal cell derived factor 4)
- DARS1 (aspartyl-tRNA synthetase 1)
- ERCC8 (ERCC excision repair 8, CSA ubiquitin ligase complex subunit)
- LARS1 (leucyl-tRNA synthetase 1)
- VDAC2 (voltage dependent anion channel 2)
- COQ2 (coenzyme Q2, polyprenyltransferase)
- COQ9 (coenzyme Q9)
- MFF (mitochondrial fission factor)
- C1QTNF5 (C1q and TNF related 5)
- MT-ATP8 (mitochondrially encoded ATP synthase 8)
- TWNK (twinkle mtDNA helicase)
- CRAT (carnitine O-acetyltransferase)
- PLCE1 (phospholipase C epsilon 1)
- PFKFB3 (6-phosphofructo-2-kinase/fructose-2,6-biphosphatase 3)
- CLN5 (CLN5 lysosomal BMP synthase)
- AIPL1 (AIP like 1 HSP90 co-chaperone)
- GHRH (growth hormone releasing hormone)
- CS (citrate synthase)
- INS (insulin)
- NR2E3 (nuclear receptor subfamily 2 group E member 3)
- AIFM1 (apoptosis inducing factor mitochondria associated 1)
- GDAP1 (ganglioside induced differentiation associated protein 1)
- PFKM (phosphofructokinase, muscle)
- TPP1 (tripeptidyl peptidase 1)
- NDUFS2 (NADH:ubiquinone oxidoreductase core subunit S2)
- AMPD1 (adenosine monophosphate deaminase 1)
- COL4A1 (collagen type IV alpha 1 chain)
- LRBA (LPS responsive beige-like anchor protein)
- FES (FES proto-oncogene, tyrosine kinase)
- PINK1 (PTEN induced kinase 1)
- TYMP (thymidine phosphorylase)
- BTD (biotinidase)
- BCS1L (BCS1 ubiquinol-cytochrome c reductase complex chaperone)
- CD2AP (CD2 associated protein)
- EPM2A (EPM2A glucan phosphatase, laforin)
- ACTN4 (actinin alpha 4)
- MPV17 (mitochondrial inner membrane protein MPV17)
- NDUFB11 (NADH:ubiquinone oxidoreductase subunit B11)
- CA8 (carbonic anhydrase 8 (inactive))
- ASS1 (argininosuccinate synthase 1)
- PHB1 (prohibitin 1)
- RPGR (retinitis pigmentosa GTPase regulator)
- INA (internexin neuronal intermediate filament protein alpha)
- CSTB (cystatin B)
- HK2 (hexokinase 2)
- FH (fumarate hydratase)
- CLN3 (CLN3 lysosomal/endosomal transmembrane protein, battenin)
- OTC (ornithine transcarbamylase)
- ACO2 (aconitase 2)
- PLP1 (proteolipid protein 1)
- MFN2 (mitofusin 2)
- NDUFS7 (NADH:ubiquinone oxidoreductase core subunit S7)
- MTTP (microsomal triglyceride transfer protein)
- GCG (glucagon)
- SOD2 (superoxide dismutase 2)
- TRPC6 (transient receptor potential cation channel subfamily C member 6)
- RPE65 (retinoid isomerohydrolase RPE65)
- C1QBP (complement C1q binding protein)
- NDUFS4 (NADH:ubiquinone oxidoreductase subunit S4)
- HLA-DQB1 (major histocompatibility complex, class II, DQ beta 1)
- RNASE2 (ribonuclease A family member 2)
- CAT (catalase)
- HLA-DRB4 (major histocompatibility complex, class II, DR beta 4)
- ATIC (5-aminoimidazole-4-carboxamide ribonucleotide formyltransferase/IMP cyclohydrolase)
- DNAH8 (dynein axonemal heavy chain 8)
- CRYZ (crystallin zeta)
- MB (myoglobin)
- AHSG (alpha 2-HS glycoprotein)
- XRCC6 (X-ray repair cross complementing 6)
- WFS1 (wolframin ER transmembrane glycoprotein)
- GDF15 (growth differentiation factor 15)
- HLA-DRB5 (major histocompatibility complex, class II, DR beta 5)
- GOLPH3 (golgi phosphoprotein 3)
- GH1 (growth hormone 1)
- NPS (neuropeptide S)
- PNP (purine nucleoside phosphorylase)
- MMP1 (matrix metallopeptidase 1)
- IKBKG (inhibitor of nuclear factor kappa B kinase regulatory subunit gamma)
- NPHS2 (NPHS2 stomatin family member, podocin)
- DCX (doublecortin)
- MAP4 (microtubule associated protein 4)
- TAP1 (transporter 1, ATP binding cassette subfamily B member)
- GPX1 (glutathione peroxidase 1)
- MMP14 (matrix metallopeptidase 14)
- F2R (coagulation factor II thrombin receptor)
- MAP2 (microtubule associated protein 2)
- PIDD1 (p53-induced death domain protein 1)
- NPHS1 (NPHS1 adhesion molecule, nephrin)
- SLC2A1 (solute carrier family 2 member 1)
- ERBB3 (erb-b2 receptor tyrosine kinase 3)
- TPO (thyroid peroxidase)
- TNFSF10 (TNF superfamily member 10)
- AKT1 (AKT serine/threonine kinase 1)
